roe
Homo sapiens, Harmonizome dataset TISSUES Text-mining Tissue Protein Expression Evidence Scores

The eggs of a fish especially when still enclosed in the ovarian membrane. (BRENDA Tissue and Enzyme Source Ontology, BTO_0001187)

Set type: tissue
Association: protein-tissue associations from automated text-mining of biomedical literature
Measurement: association by text-mining

Genes (42):
HMCES, AGAP2, NSUN2, SALL2, GALNT1, CSNK2B, STAB2, DTX1, PATE1, FRY, GM2A, CES2, TUB, TCN1, ALDOA, TARBP2, SALL1, LGALS7, CD59, RNGTT, CLPS, GPANK1, LATS1, CTSD, STX2,
SERPINB6, CBLIF, TSKU, PGK1, STX1A, DAG1, GLS, ANPEP, GAP43, TUBA1A, GLS2, ANK1, GPX5, GPX4, GPX1, AGT, LAP3
